# alar plate of m1

Organism: Mus musculus
Source: Enrichr library Allen Brain Atlas
Set type: genes expressed above or below the brain average in a brain structure
Resource: http://www.brain-map.org/

Up-regulated or higher (301):
Yes1, Rnase12, Lef1, Stag2, Calcrl, Myocd, OR1S1, Xpnpep2, Abcb4, Nfkb2, Nr1h3, C19ORF66, Rpl27, Pex7, Gpr55, Ms4a8a, Ankrd44, Krt81, Ppp1r27, Pcdh18, Kel, Prkag3, Adra2b, Dsg4, ZNF558,
Npm3, Msr1, Btn2a2, Gli3, Cdh19, Zscan5b, Cxxc4, Prps1l1, Slc2a2, ZNF780B, ZNF726, Gc, Gabrr1, Trim10, Gpr33, Rnf111, Ripor3, Crybb2, Gbp2, Pfkfb1, Ddo, Casp2, Srpk3, C16ORF78, Or13j1,
Cib1, Prpf4, Spopl, Angpt4, Or52d1, Dpy19l2, Gabrr2, Bnc2, Traf4, C2ORF61, Tnfrsf11a, Tes, Gys2, Ifna4, Nek8, Or6n1, Wdr73, Slc11a1, Cavin1, Fancc, Klrg2, Adh4, Krt36, TRIM6-TRIM34, Cyth4,
Tbc1d25, Amhr2, Lims2, OR1L6, Phldb2, Gnat2, Rnase11, Ms4a3, Cubn, Slc67a1, Vax1, Cplx3, Itgad, Rdm1, Crygd, Nt5c2, Nek3, Hyal4, Fat4, Vezf1, Tmem132c, Cecr2, Fam3b, Mpl, C11ORF88,
Med1, Mmp27, Elmod2, Pawr, Atpsckmt, Or9q1, Mill2, Samd11, Minpp1, Zfpm2, Tpd52l1, Tigd2, Nherf4, Slc47a1, Slc6a20b, Fam89a, Nr2e1, Igfals, Aloxe3, Cdc25c, Atp7b, Rasgrp2, Actbl2, Sh2d4a, Papln,
Chrna9, S100a6, Serpina11, Neto2, Crygc, Or4n5, Rnf144a, Lamp3, Tmbim4, Ankk1, Mei1, Sp1, CXORF23, Taar6, Zfp467, Gipc2, Pkhd1, Gpr141, Ubqln2, Edn1, Adgrg6, Ccl1, Krtap15-1, Csf2ra, ZNF566,
Atm, Mab21l1, Sox14, SLFN12L, C19ORF40, OR3A3, Sema3f, Or6s1, Cnot6, Nrk, Krt6b, Fbxl7, Adcy7, Cop1, Zfp689, Tlcd2, Ube2e1, Lrig3, Exd1, Ephx3, Ramp1, Gins2, Scarf1, Prss41, Sema6a,
Rbm6, Fam151b, Agr3, Cd83, SLCO1B3, Actn2, Pfas, Ube2t, Slc25a43, Prkd1, Tktl2, Smpdl3b, Fcgrt, Icmt, Txndc8, Adgrf4, Slc25a29, Frem2, Plscr5, Iqcf5, Npnt, Nkain3, Rag2, Or1b1, Cldn7,
Lrrc19, Naa50, Spo11, MRGPRX4, Bcl10, Slc5a12, Arhgap5, Apoh, Mzt1, Ttll10, Ap1s2, Ly6g6d, Col1a1, Cd3g, Asgr2, Lypd6b, Mrc1, Spink1, Stx3, C2cd4c, Nid1, Irx2, Cxcl2, Rfx6, Ppp1r35,
Elp4, Or10s1, Yars2, Slc10a2, Tceal7, Wfdc9, Pigc, Cidea, Acer3, Tcf7l2, Itga8, ZNF616, Tmem39a, Neurl2, Ednra, Pdcl2, Ambn, Birc3, VN1R4, Ovch2, Rtkn2, Pcdh7, Fam180a, Lcn9, Litaf,
Or6a2, Wbp2nl, Cd84, Scarf2, Vsig10l, Lipc, Lct, Ephb1, Kat2b, Ciita, Mei4, Or9a2, Pigv, P2ry14, Or56a3, Prdm6, Fcrl1, Neurod4, Lcn6, Pigl, Rhbg, Catsperb, Axin2, Ugt3a1, Cysltr2,
Cachd1, Kif6, Prss27, Plac8l1, Ccin, Gtf3a, Casp8, Slc6a18, Las1l, Dydc1, Haus7, Slc2a9, Smc4, Srd5a1, Anxa1, Spag5, Krt71, Lrrk1, Rptn, LOC102723899, Slco4c1, Dzip3, HIST2H2BF, Otx2, Oplah,
LOC102723903

Down-regulated or lower (300):
Abcd4, Abhd12b, Abhd16a, Abhd2, Acads, Actn4, Adh7, Adi1, Adm, Agfg2, Ankmy2, Ap3s1, Apom, Appbp2, Arf3, Arhgdia, Arl4a, Armc8, Ascc2, Atp11b, Rad54l, Avpi1, Azin1, Bag2, Bbox1,
Bbs7, Bcl2l2, Bcl7c, Bid, Brd3, C15ORF57, C17ORF70, C19ORF43, C19ORF47, C1ORF35, C1ORF85, C3ORF38, Cacng4, Carm1, Cbr1, Cbx5, Ccnh, Cd8b1, Cdc34, Cdo1, Cdyl2, Cetn2, Cfap68, Clip4, Clptm1l,
Cmpk1, Cnot1, Cnot6l, Cntn1, Cog2, Col2a1, Comt, Coq8b, Cpsf3, Crh, Crim1, Crtc2, Csnk2b, Csrnp2, Cyp51, Dcaf10, Dcdc2a, Ddah2, Dhcr7, Dhrs11, Dhrs7, Dhx30, Dlx1, Dnaja4, Dnajb4,
Dpf2, Dync1li1, Ech1, Edf1, Eefsec, Egln2, Egr4, Eif2b2, Eif2b4, Eif2s1, Eif4a3, Emd, Enox2, Ensa, Epm2aip1, Ercc4, Evi2b, Exoc7, Exosc2, F2, Fabp5, Fam162a, Fam53a, Fbxo8, Fdft1,
Fgd2, Fhad1, Fis1, Fkbp3, Galnt11, Gask1a, Glo1, Gls, Gng11, Gtf2h2, Gtf3c2, Gtf3c5, Haus8, Heatr1, Hinfp, Hip1, Homer2, Hook3, Hsd17b10, Hsd17b13, Hsd3b7, Ift52, Ikzf3, Ilkap, Ipo13,
Isg15, ISY1-RAB43, Jmjd8, Jund, Kash5, Kcnv2, Kifc1, Klhl15, Klhl26, Kmt5c, Krt23, Kti12, L2hgdh, Larp1, Lcmt1, Lgals12, Lias, Lig1, Lime1, Lman2l, Lmbrd1, Lmo7, Lrrc57, Manbal, Map3k11,
Mapre1, Marco, Mcrs1, Mep1a, Mical2, Mpdu1, Mpnd, Mrpl20, Mrps12, Mrps23, Mrps28, Mms19, Myh4, Myo5b, MZT2A, N4bp2l1, Nab1, Nab2, Nagk, Ncstn, Ndst1, Ndufaf1, Negr1, Nhp2, Nmb,
Nol11, Nol3, Nsun5, Nucb2, Odf2l, Olfml2b, Oma1, Ormdl3, Osgin1, Otol1, P4ha2, Paics, Pan3, Pcgf6, Pcmtd1, Pdgfa, Pex5, Pfdn2, Phf23, Pip5k1b, Plbd1, Plekha1, Plod2, Pnpla2, Poc1a,
Poc5, Polr2b, Polr3c, Ppp1r2, Prelid3b, Prkch, Prkcsh, Proz, Ptdss2, Ptgr2, Rab22a, Rab3b, Rala, Retreg1, Rexo2, Rin2, Riox2, Rmnd1, Rnf115, Rnf121, Rnf167, Rnps1, Rpl18a, Rpn1, Rps13,
Rps19, Rps6kl1, Rundc1, Saa1, Scrg1, Sec63, Setd5, Sf3a1, Sfrp2, Sh3kbp1, Slc16a4, Slc25a22, Slc26a8, Slc33a1, Smg5, Smurf1, Snrnp27, Son, Spcs2, Spryd4, Sptlc1, Srbd1, Stc1, Stn1, Syt4,
Tbck, Tbrg4, Tbxas1, Tcta, Terf1, Tfcp2, Thoc3, Thop1, Thra, Tipin, Tm6sf1, Tmed4, Tmeff1, Tmem186, Tmem9b, Tmlhe, Tomm6, Top3b, Lcp1, Tpp1, Trafd1, Trappc2l, Trappc5, Trh, Trmt5,
Trmt6, Ttl, Txn1, Txndc5, Ube2a, UGT1A3, Use1, Uso1, Usp16, Usp48, Utp6, Vps37c, Vps54, Vps72, Xrcc6, Yap1, Ybx1, Zdhhc13, Zdhhc5, Zfp148, Zfp410, Zfp42, Zfyve1, Zmat5, Zscan21
